COPII-coated vesicle budding
Candidozyma auris, Gene Ontology annotations

The evagination of an endoplasmic reticulum membrane, resulting in formation of a COPII-coated vesicle.

Identifier: GO:0090114
Parent terms: is a vesicle budding from membrane; part of endoplasmic reticulum to Golgi vesicle-mediated transport
Aspect: biological process
Evidence codes: IEA electronic annotation

Genes annotated directly (1):
- B9J08_001653: acts upstream of or within, IEA
